# RPMI-7951

Organism: Homo sapiens
Source: Harmonizome dataset GDSC Cell Line Gene Expression Profiles
Set type: cell line
Association: gene-cell line associations by differential expression of gene across cell lines
Measurement: gene expression by microarray

Human skin malignant melanoma cells that can be ordered from ATCC. This is a hyperdiploid human cell line with the modal chromosome number of 49, occurring in 24% of cells. Polyploid cells occurred at 22%, which is high. Cells are adherent, and were first harvested in 1971 from a metastatic site in a lymph node. (Experimental Factor Ontology, EFO_0005712)

High expression (85):
FMO3, DPT, HAB1, FAP, BGLAP, SVEP1, CMKLR1, COLEC12, FBP2, VIPR1, ACOT7, RSU1, FMO1, OR2C1, NTF3, SNED1, NRP1, LRRC32, CCN4, PAFAH1B2, LRRFIP2, EHD4, LIMD1, GPR176, COL10A1,
TAC1, KCNMB2, TRDMT1, GPR39, ADGRL4, CCDC121, CCDC102B, GP9, SH3GLB1, PROZ, SIGLEC15, GPKOW, ZEB1, ACYP2, CYP2A7P1, CHN1, SRY, ARFRP1, LRRC15, TMEM43, PTGFR, TEX13B, IGLV6-57, CRYBB3, ANTXR1,
NETO2, KCNK2, HBBP1, GLB1L, CLIC4, CACNA2D3, CAPZB, SLC9A7, RARB, MRPS22, EHD3, AQP1, HPCAL1, ITGBL1, PRPF18, PRNP, TBC1D19, HTR2B, SH2B3, HUS1, PARVA, ST8SIA2, GNG11, CTSK, COL5A3,
EID1, COX7A1, RAB30, FAH, SEPTIN7, LOC650293, TRGV5, SPTBN5, THY1, DPF3

Low expression (103):
BCL2L11, SPAG8, ST3GAL1, LGALS4, TOP3B, CEP72, CYRIB, KDM6B, ZFHX2, IDE, CLEC4M, CPNE7, SIRT5, SNX27, LARP1, SLC7A9, CRY2, PRRG2, DDX31, SHPK, CDK12, LRRC37A, HOXD11, GTPBP1, DSG2,
ELMO3, RBM38, AP1G2, LPA, KRAS, LMTK2, EXOC6B, SREK1IP1, GABRG3, HMHB1, HPS4, PTP4A3, PON1, ZBTB35, IRF8, IL3, GPT, FXYD2, NHERF1, PLEKHG6, HOOK2, MAZ, CAND2, UNC93B1, OR7E24,
TAFAZZIN, NPDC1, CFTR, KRT31, IL1RAPL2, FBXW4, HDAC5, TP53, GLYR1, PWWP2A, KRT20, AGT, PRRC2C, DCAF7, AQP4, ACTR3B, SMAD9, PTPRCAP, KLC2, AUTS2, CAMSAP1, NT5C2, UPF3B, DICER1, P2RY4,
KLK13, PPP1R13B, RHOF, LMBR1L, FOXK2, CPN2, CAPN3, GGA3, H3C2, NELFA, MGAT4A, TOP3A, BRAP, RALGAPA1, FUT6, PTEN, ZNF263, LIAS, STATH, CDK3, ZNF467, CBX8, CCDC33, PRRC2B, HSPB6,
MS4A12, CCDC59, MEP1B
